Organism: Canis lupus familiaris
Source: Gene Ontology annotations
Aspect: molecular function
Evidence codes: IBA biological aspect of ancestor; IEA electronic annotation

Genes annotated directly (2):
- LARS1 (leucyl-tRNA synthetase 1): enables, IEA
- LARS2 (leucyl-tRNA synthetase 2, mitochondrial): enables, IEA; IBA

GO term: leucine-tRNA ligase activity
Catalysis of the reaction: leucine + ATP + tRNA(Leu) = AMP + diphosphate + 2 H+ + Leu-tRNA(Leu).
Identifier: GO:0004823
Synonyms: leucyl-tRNA synthetase activity
Parent terms: is a aminoacyl-tRNA ligase activity
